Organism: Homo sapiens
Source: Enrichr library Jensen TISSUES
Set type: genes or proteins expressed in a tissue or cell type
Resource: http://tissues.jensenlab.org/

Genes (138):
- ALX3 (ALX homeobox 3)
- AP2B1 (adaptor related protein complex 2 subunit beta 1)
- ASCL1 (achaete-scute family bHLH transcription factor 1)
- BARX1 (BARX homeobox 1)
- BDNF (brain derived neurotrophic factor)
- BMP2 (bone morphogenetic protein 2)
- BMP4 (bone morphogenetic protein 4)
- CALCA (calcitonin related polypeptide alpha)
- CARMN (cardiac mesoderm enhancer-associated non-coding RNA)
- CDH11 (cadherin 11)
- CDH17 (cadherin 17)
- CDH2 (cadherin 2)
- CDH7 (cadherin 7)
- CHD7 (chromodomain helicase DNA binding protein 7)
- CHL1 (cell adhesion molecule L1 like)
- CHRD (chordin)
- CRABP1 (cellular retinoic acid binding protein 1)
- CTNNB1 (catenin beta 1)
- DBH (dopamine beta-hydroxylase)
- DCT (dopachrome tautomerase)
- DLX2 (distal-less homeobox 2)
- DLX3 (distal-less homeobox 3)
- DLX5 (distal-less homeobox 5)
- DLX6 (distal-less homeobox 6)
- EDN1 (endothelin 1)
- EDN3 (endothelin 3)
- EDNRA (endothelin receptor type A)
- EDNRB (endothelin receptor type B)
- EFNB1 (ephrin B1)
- EGR2 (early growth response 2)
- ENO2 (enolase 2)
- EPHA1 (EPH receptor A1)
- ETS1 (ETS proto-oncogene 1, transcription factor)
- EYA1 (EYA transcriptional coactivator and phosphatase 1)
- FGF13 (fibroblast growth factor 13)
- FGF2 (fibroblast growth factor 2)
- FGF3 (fibroblast growth factor 3)
- FGF8 (fibroblast growth factor 8)
- FGFR1 (fibroblast growth factor receptor 1)
- FOXC1 (forkhead box C1)
- FOXD3 (forkhead box D3)
- G3V173
- GBX2 (gastrulation brain homeobox 2)
- GCM2 (GCM transcription factor 2)
- GDNF (glial cell derived neurotrophic factor)
- GFAP (glial fibrillary acidic protein)
- GFRA1 (GDNF family receptor alpha 1)
- GLI1 (GLI family zinc finger 1)
- GLI3 (GLI family zinc finger 3)
- HAND1 (heart and neural crest derivatives expressed 1)
- HAND2 (heart and neural crest derivatives expressed 2)
- HOXA2 (homeobox A2)
- HOXA3 (homeobox A3)
- HOXB1 (homeobox B1)
- HOXB2 (homeobox B2)
- HOXB3 (homeobox B3)
- HOXB4 (homeobox B4)
- HOXB5 (homeobox B5)
- ISL1 (ISL LIM homeobox 1)
- KBTBD8 (kelch repeat and BTB domain containing 8)
- KCTD15 (potassium channel tetramerization domain containing 15)
- KIT (KIT proto-oncogene, receptor tyrosine kinase)
- KITLG (KIT ligand)
- LBX1 (ladybird homeobox 1)
- MIR99AHG (mir-99a-let-7c cluster host gene)
- MITF (melanocyte inducing transcription factor)
- MRPL47 (mitochondrial ribosomal protein L47)
- MSX1 (msh homeobox 1)
- MSX2 (msh homeobox 2)
- MYCN (MYCN proto-oncogene, bHLH transcription factor)
- NANOG (Nanog homeobox)
- NCAM1 (neural cell adhesion molecule 1)
- NES (nestin)
- NEUROG1 (neurogenin 1)
- NF1 (neurofibromin 1)
- NF2 (NF2, moesin-ezrin-radixin like (MERLIN) tumor suppressor)
- NGF (nerve growth factor)
- NGFR (nerve growth factor receptor)
- NKX2-6 (NK2 homeobox 6)
- NOG (noggin)
- NOTCH1 (notch receptor 1)
- NRG1 (neuregulin 1)
- NRTN (neurturin)
- NTF3 (neurotrophin 3)
- NTRK1 (neurotrophic receptor tyrosine kinase 1)
- NTRK3 (neurotrophic receptor tyrosine kinase 3)
- OLFM1 (olfactomedin 1)
- PAX1 (paired box 1)
- PAX3 (paired box 3)
- PAX6 (paired box 6)
- PAX7 (paired box 7)
- PAX9 (paired box 9)
- PDGFRA (platelet derived growth factor receptor alpha)
- PGLS (6-phosphogluconolactonase)
- PHACTR4 (phosphatase and actin regulator 4)
- PHOX2A (paired like homeobox 2A)
- PHOX2B (paired like homeobox 2B)
- PITX2 (paired like homeodomain 2)
- PLXNA2 (plexin A2)
- PNMT (phenylethanolamine N-methyltransferase)
- RBP1 (retinol binding protein 1)
- RET (ret proto-oncogene)
- SAMD12-AS1 (SAMD12 antisense RNA 1)
- SDHAF2 (succinate dehydrogenase complex assembly factor 2)
- SDHB (succinate dehydrogenase complex iron sulfur subunit B)
- SDHC (succinate dehydrogenase complex subunit C)
- SDHD (succinate dehydrogenase complex subunit D)
- SEMA3A (semaphorin 3A)
- SEMA3C (semaphorin 3C)
- SHH (sonic hedgehog signaling molecule)
- SIX1 (SIX homeobox 1)
- SNAI1 (snail family transcriptional repressor 1)
- SNAI2 (snail family transcriptional repressor 2)
- SOX10 (SRY-box transcription factor 10)
- SOX2 (SRY-box transcription factor 2)
- SOX5 (SRY-box transcription factor 5)
- SOX8 (SRY-box transcription factor 8)
- SOX9 (SRY-box transcription factor 9)
- STMN2 (stathmin 2)
- TBX1 (T-box transcription factor 1)
- TFAP2A (transcription factor AP-2 alpha)
- TFAP2B (transcription factor AP-2 beta)
- TFAP2C (transcription factor AP-2 gamma)
- TGFB1 (transforming growth factor beta 1)
- TGFBR2 (transforming growth factor beta receptor 2)
- TH (tyrosine hydroxylase)
- TMEM127 (transmembrane protein 127)
- TNC (tenascin C)
- TYR (tyrosinase)
- TYRP1 (tyrosinase related protein 1)
- UCHL1 (ubiquitin C-terminal hydrolase L1)
- UFD1 (ubiquitin recognition factor in ER associated degradation 1)
- WNT1 (Wnt family member 1)
- WNT3A (Wnt family member 3A)
- ZEB2 (zinc finger E-box binding homeobox 2)
- ZIC1 (Zic family zinc finger 1)
- ZIC2 (Zic family zinc finger 2)
- ZIC5 (Zic family zinc finger 5)

Set: Neural_crest
